adenylate cyclase-activating glucose-activated G protein-coupled receptor signaling pathway
Aspergillus nidulans FGSC A4, Gene Ontology annotations

An adenylate cyclase-activating G protein-coupled receptor signaling pathway initiated by glucose binding to its receptor on the surface of the target cell, and ending with the regulation of a downstream cellular process.

Identifier: GO:0010619
Synonyms: activation of adenylate cyclase activity by glucose involved in G-protein signaling; activation of adenylate cyclase activity by glucose-triggered G-protein signaling pathway; activation of adenylate cyclase activity by glucose-triggered G-protein signalling pathway; glucose-sensing PKA pathway
Parent terms: is a adenylate cyclase-activating G protein-coupled receptor signaling pathway; part of glucose mediated signaling pathway
Aspect: biological process
Evidence codes: IEA electronic annotation

Genes annotated directly (2):
- capA (adenylate cyclase-binding protein): involved in, IEA
- pkaA: involved in, IEA
